# PD233021

Organism: Homo sapiens
Source: Probes & Drugs

Targets (6):
- MAPT (microtubule associated protein tau): biochemical pActivity 4.72
- RORC (RAR related orphan receptor C): biochemical pActivity 4.45
- SMN1 (survival of motor neuron 1, telomeric): biochemical pActivity 4.5
- ALDH1A1 (aldehyde dehydrogenase 1 family member A1): biochemical pActivity 4.7
- KDM4E (lysine demethylase 4E): biochemical pActivity 4.8
- GAA (alpha glucosidase): biochemical pActivity 4.8
